TLR8 (Homo sapiens): relations recorded in MSigDB transcription factor motif sets

TLR8 has its expression controlled by CEBPA; LEF1; MAFG; NF1; NFE2L1; STAT5A.